Pathway: linoleic acid metabolic pathway
Species: Homo sapiens
Database: Rat Genome Database Pathway Ontology annotations
Description: Those enzymatic reactions involved in the synthesis, utilization or degradation of linoleic acid - an unsaturated omega-6 fatty acid. Linoleic acid is an essential fatty acid that humans and other animals cannot synthesize and must obtain from diet.
Identifier: PW:0000523
Parent terms: is a fatty acid metabolic pathway
Evidence codes: EXP inferred from experiment; IEA electronic annotation; ISO sequence orthology

Genes annotated directly (2):
- PLA2G4B (phospholipase A2 group IVB): EXP from SMPDB; IEA from KEGG
- CYP4A22 (cytochrome P450 family 4 subfamily A member 22): ISO PMID:10362749

Genes annotated directly: EXP from SMPDB (4):
- FADS2 (fatty acid desaturase 2)
- FADS1 (fatty acid desaturase 1)
- ELOVL4 (ELOVL fatty acid elongase 4)
- ELOVL5 (ELOVL fatty acid elongase 5)

Genes annotated directly: IEA from KEGG (29):
- AKR1B10 (aldo-keto reductase family 1 member B10)
- ALOX15 (arachidonate 15-lipoxygenase)
- CYP1A2 (cytochrome P450 family 1 subfamily A member 2)
- CYP2C18 (cytochrome P450 family 2 subfamily C member 18)
- CYP2C19 (cytochrome P450 family 2 subfamily C member 19)
- CYP2C8 (cytochrome P450 family 2 subfamily C member 8)
- CYP2C9 (cytochrome P450 family 2 subfamily C member 9)
- CYP2E1 (cytochrome P450 family 2 subfamily E member 1)
- CYP2J2 (cytochrome P450 family 2 subfamily J member 2)
- CYP3A4 (cytochrome P450 family 3 subfamily A member 4)
- CYP3A43 (cytochrome P450 family 3 subfamily A member 43)
- CYP3A5 (cytochrome P450 family 3 subfamily A member 5)
- CYP3A7 (cytochrome P450 family 3 subfamily A member 7)
- JMJD7-PLA2G4B (JMJD7-PLA2G4B readthrough)
- PLA2G10 (phospholipase A2 group X)
- PLA2G12A (phospholipase A2 group XIIA)
- PLA2G12B (phospholipase A2 group XIIB)
- PLA2G1B (phospholipase A2 group IB)
- PLA2G2A (phospholipase A2 group IIA)
- PLA2G2C (phospholipase A2 group IIC)
- PLA2G2D (phospholipase A2 group IID)
- PLA2G2E (phospholipase A2 group IIE)
- PLA2G2F (phospholipase A2 group IIF)
- PLA2G3 (phospholipase A2 group III)
- PLA2G4A (phospholipase A2 group IVA)
- PLA2G4E (phospholipase A2 group IVE)
- PLA2G5 (phospholipase A2 group V)
- PLA2G6 (phospholipase A2 group VI)
- PLB1 (phospholipase B1)
